# Setd1a (SET domain containing 1A) (part 4 of 4)

Organism: Mus musculus
Source: TFLink, small- and large-scale evidence

Targets, continued:
Sf3b2, Sf3b3, Sf3b4, Sf3b6, Sfi1, Sfmbt1, Sfmbt2, Sfpq, Sfr1, Sfrp1, Sfrp2, Sfrp4, Sfswap, Sft2d1, Sft2d2, Sftpb, Sfxn1, Sfxn2, Sfxn3, Sfxn4, Sfxn5, Sgce, Sgf29, Sgk1, Sgk3,
Sgms1, Sgo1, Sgo2, Sgo2b, Sgpl1, Sgpp1, Sgpp2, Sgsh, Sgsm1, Sgsm2, Sgsm3, Sgta, Sgtb, Sh2b1, Sh2b2, Sh2b3, Sh2d3c, Sh2d5, Sh3bgrl2, Sh3bgrl3, Sh3bp1, Sh3bp2, Sh3bp4, Sh3bp5, Sh3bp5l,
Sh3d19, Sh3gl1, Sh3gl2, Sh3gl3, Sh3glb1, Sh3glb2, Sh3kbp1, Sh3pxd2a, Sh3rf1, Sh3rf3, Sh3tc1, Sh3yl1, Shank1, Shank2, Shank3, Sharpin, Shb, Shc1, Shc3, Shcbp1, Shcbp1l, Shd, She, Shf, Shfl,
Shisa2, Shisa3, Shisa4, Shisa5, Shisa7, Shisa8, Shisal1, Shisal2a, Shisal2b, Shkbp1, Shld1, Shld2, Shmt1, Shmt2, Shoc2, Shpk, Shprh, Shq1, Shroom1, Shroom2, Shroom3, Siae, Siah1a, Siah1b, Sidt1,
Sidt2, Sigirr, Sigmar1, Sik1, Sik2, Sik3, Sike1, Sil1, Simc1, Sin3a, Sin3b, Sinhcaf, Sipa1, Sipa1l1, Sipa1l3, Sir2l1, Siral2, Sirpa, Sirt1, Sirt2, Sirt3, Sirt4, Sirt5, Sirt6, Sirt7,
Siva1, Six1, Six2, Six5, Six6, Ska1, Ska2, Ska3, Skap1, Skap2, Ski, Skic2, Skic3, Skic8, Skida1, Skil, Skp1, Skp2, Slain1, Slain2, Slbp, Slc10a3, Slc10a7, Slc11a1, Slc11a2,
Slc12a2, Slc12a4, Slc12a5, Slc12a6, Slc12a7, Slc12a8, Slc12a9, Slc13a5, Slc14a1, Slc15a4, Slc16a1, Slc16a10, Slc16a11, Slc16a13, Slc16a14, Slc16a3, Slc16a4, Slc16a5, Slc16a6, Slc16a9, Slc17a5, Slc17a7, Slc17a9, Slc18a1, Slc18a3,
Slc18b1, Slc19a1, Slc19a2, Slc1a1, Slc1a2, Slc1a4, Slc1a5, Slc1a6, Slc20a1, Slc20a2, Slc22a15, Slc22a17, Slc22a20, Slc22a21, Slc22a23, Slc22a5, Slc23a2, Slc24a5, Slc25a1, Slc25a10, Slc25a11, Slc25a12, Slc25a13, Slc25a14, Slc25a15,
Slc25a16, Slc25a17, Slc25a19, Slc25a20, Slc25a22, Slc25a23, Slc25a25, Slc25a26, Slc25a27, Slc25a28, Slc25a29, Slc25a3, Slc25a31, Slc25a32, Slc25a33, Slc25a34, Slc25a35, Slc25a36, Slc25a38, Slc25a39, Slc25a4, Slc25a40, Slc25a42, Slc25a43, Slc25a44,
Slc25a45, Slc25a46, Slc25a5, Slc25a51, Slc25a53, Slc26a11, Slc26a2, Slc26a6, Slc27a1, Slc27a2, Slc27a3, Slc27a4, Slc28a3, Slc29a1, Slc29a2, Slc29a3, Slc29a4, Slc2a1, Slc2a13, Slc2a3, Slc2a4, Slc2a5, Slc2a6, Slc2a7, Slc2a8,
Slc30a1, Slc30a2, Slc30a3, Slc30a4, Slc30a5, Slc30a6, Slc30a7, Slc30a9, Slc31a1, Slc31a2, Slc33a1, Slc33a2, Slc34a2, Slc35a1, Slc35a2, Slc35a3, Slc35a4, Slc35a5, Slc35b1, Slc35b2, Slc35b3, Slc35b4, Slc35c1, Slc35d1, Slc35d2,
Slc35d3, Slc35e1, Slc35e2, Slc35e3, Slc35e4, Slc35f1, Slc35f2, Slc35f5, Slc35f6, Slc35g1, Slc35g2, Slc35h1, Slc36a1, Slc36a4, Slc37a1, Slc37a2, Slc37a3, Slc37a4, Slc38a1, Slc38a10, Slc38a11, Slc38a12, Slc38a2, Slc38a3, Slc38a6,
Slc38a7, Slc38a8, Slc38a9, Slc39a1, Slc39a11, Slc39a13, Slc39a14, Slc39a3, Slc39a4, Slc39a5, Slc39a6, Slc39a7, Slc39a9, Slc3a2, Slc40a1, Slc41a1, Slc41a2, Slc43a1, Slc43a2, Slc43a3, Slc44a1, Slc44a2, Slc44a3, Slc44a4, Slc45a3,
Slc45a4, Slc46a1, Slc46a3, Slc47a1, Slc47a2, Slc48a1, Slc49a3, Slc49a4, Slc4a11, Slc4a1ap, Slc4a2, Slc4a3, Slc4a5, Slc4a8, Slc50a1, Slc52a2, Slc52a3, Slc5a11, Slc5a3, Slc5a5, Slc5a6, Slc5a8, Slc60a1, Slc60a2a, Slc60a2b,
Slc61a1, Slc66a1, Slc66a2, Slc66a3, Slc67a1, Slc67a2, Slc68a1, Slc68a2, Slc6a16, Slc6a17, Slc6a19, Slc6a21, Slc6a3, Slc6a6, Slc6a7, Slc6a8, Slc6a9, Slc71a2, Slc72a1, Slc75a1, Slc7a1, Slc7a10, Slc7a2, Slc7a3, Slc7a4,
Slc7a5, Slc7a6, Slc7a6os, Slc7a7, Slc8a2, Slc8b1, Slc9a1, Slc9a2, Slc9a5, Slc9a6, Slc9a7, Slc9a8, Slc9b1, Slc9d1, Slco2a1, Slco3a1, Slco4a1, Slco4c1, Slco5a1, Slf1, Slf2, Slfn5, Slirp, Slit2, Slit3,
Slitrk5, Slk, Slmap, Slpi, Sltm, Slu7, Slx1b, Slx4, Slx4ip, Slx9, Smad1, Smad2, Smad3, Smad4, Smad5, Smad6, Smad7, Smagp, Smap1, Smap2, Smarca4, Smarca5, Smarcad1, Smarcal1, Smarcb1,
Smarcc1, Smarcc2, Smarcd1, Smarcd2, Smarcd3, Smarce1, Smc1a, Smc1b, Smc2, Smc3, Smc4, Smc5, Smc6, Smchd1, Smcr8, Smdt1, Smg1, Smg5, Smg6, Smg7, Smg8, Smg9, Smim1, Smim10l1, Smim10l2a,
Smim11, Smim12, Smim13, Smim14, Smim17, Smim18, Smim19, Smim22, Smim26, Smim29, Smim30, Smim33, Smim40, Smim45, Smim5, Smim7, Smim8, Smn1, Smndc1, Smo, Smoc1, Smox, Smpd1, Smpd2, Smpd3,
Smpd4, Smpd5, Smpdl3b, Sms, Smtn, Smtnl2, Smu1, Smurf1, Smurf2, Smyd2, Smyd3, Smyd4, Smyd5, Snai1, Snai2, Snai3, Snap23, Snap29, Snap47, Snap91, Snapc1, Snapc2, Snapc3, Snapc4, Snapc5,
Snapin, Sncb, Snd1, Sned1, Snf8, Snhg11, Snhg16, Snip1, Snn, Snph, Snrk, Snrnp200, Snrnp25, Snrnp27, Snrnp35, Snrnp40, Snrnp48, Snrnp70, Snrpa, Snrpa1, Snrpb, Snrpb2, Snrpc, Snrpd1, Snrpd2,
Snrpd3, Snrpe, Snrpf, Snrpg, Snrpn, Snta1, Sntb2, Sntg2, Snu13, Snupn, Snurf, Snx1, Snx10, Snx11, Snx12, Snx13, Snx14, Snx15, Snx16, Snx17, Snx18, Snx19, Snx2, Snx21, Snx22,
Snx24, Snx25, Snx27, Snx29, Snx3, Snx30, Snx31, Snx32, Snx33, Snx4, Snx5, Snx7, Snx8, Snx9, Soat1, Soat2, Sobp, Socs1, Socs2, Socs3, Socs4, Socs5, Socs6, Socs7, Sod1,
Sod2, Sohlh2, Son, Sorbs3, Sorcs1, Sorcs2, Sord, Sorl1, Sort1, Sos1, Sos2, Sowaha, Sowahb, Sowahc, Sox11, Sox12, Sox13, Sox14, Sox15, Sox17, Sox21, Sox30, Sox5, Sox6, Sox8,
Sp1, Sp2, Sp3, Sp4, Sp9, Spa17, Spaca6, Spaca9, Spag1, Spag16, Spag4, Spag5, Spag6, Spag7, Spag8, Spag9, Spart, Spast, Spata1, Spata13, Spata17, Spata2, Spata20, Spata22, Spata24,
Spata25, Spata2l, Spata3, Spata31d1d, Spata31e2, Spata33, Spata4, Spata6, Spata6l, Spata7, Spats1, Spats2, Spats2l, Spc24, Spc25, Spcs1, Spcs2, Spdef, Spdl1, Spdya, Spdye4b, Specc1, Specc1l, Spef1, Spef1l,
Spef2, Speg, Spesp1, Spg11, Spg21, Spg7, Sphk1, Sphk2, Spi1, Spic, Spice1, Spidr, Spin1, Spin4, Spindoc, Spink10, Spint1, Spint2, Spire2, Spmap2, Spmap2l, Spmip7, Spmip8, Spns1, Spns2,
Spock1, Spop, Spopl, Spout1, Spp1, Sppl2a, Sppl2b, Sppl3, Spr, Spred1, Spred2, Spred3, Spring1, Sprtn, Spry1, Spry2, Spry4, Spryd3, Spryd4, Spryd7, Spsb1, Spsb2, Spsb3, Spsb4, Spta1,
Sptan1, Sptb, Sptbn1, Sptbn4, Sptlc1, Sptlc2, Sptssa, Sptssb, Spty2d1, Sqle, Sqstm1, Sra1, Srbd1, Src, Srcap, Srcin1, Srd5a1, Srd5a3, Srebf1, Srebf2, Srek1ip1, Srf, Srfbp1, Srgap1, Srgap2,
Srgap3, Srgn, Sri, Srl, Srm, Srms, Srp14, Srp19, Srp68, Srp72, Srp9, Srpk1, Srpk2, Srpra, Srprb, Srr, Srrd, Srrm1, Srrm2, Srrm3, Srrm4, Srrt, Srsf1, Srsf10, Srsf11,
Srsf12, Srsf2, Srsf3, Srsf4, Srsf5, Srsf6, Srsf7, Srsf9, Srxn1, Ss18, Ss18l1, Ss18l2, Ssb, Ssbp1, Ssbp2, Ssbp3, Ssbp4, Ssc4d, Ssh1, Ssh2, Ssh3, Ssmem1, Ssna1, Ssr1, Ssr2,
Ssr3, Ssr4, Ssrp1, Sstr5, Ssu72, Ssx2ip, St13, St14, St3gal2, St3gal3, St3gal4, St3gal5, St6gal1, St6galnac2, St6galnac3, St6galnac4, St6galnac6, St7, St7l, St8sia1, St8sia3, St8sia4, St8sia5, St8sia6, Stac,
Stac2, Stag1, Stag2, Stag3, Stam, Stam2, Stambp, Stard10, Stard3, Stard3nl, Stard5, Stard6, Stard7, Stard8, Stard9, Stat3, Stat5a, Stat5b, Stat6, Stau1, Stau2, Stbd1, Steap1, Steap2, Steap3,
Stil, Stim1, Stim2, Stimate, Stip1, Stk10, Stk11, Stk11ip, Stk16, Stk17b, Stk25, Stk3, Stk31, Stk32a, Stk32c, Stk33, Stk35, Stk36, Stk38, Stk38l, Stk39, Stk4, Stk40, Stkld1, Stmn1,
Stmn2, Stn1, Stom, Stoml1, Stoml2, Ston1, Ston2, Stox1, Stox2, Stpg1, Stpg2, Stpg3, Stra8, Strada, Stradb, Strap, Strbp, Strip1, Strip2, Strn3, Strn4, Stt3a, Stt3b, Stub1, Stum,
Stx11, Stx12, Stx16, Stx17, Stx18, Stx1a, Stx1b, Stx2, Stx3, Stx4a, Stx5a, Stx6, Stx7, Stx8, Stxbp1, Stxbp2, Stxbp3, Stxbp4, Stxbp5, Stxbp5l, Stxbp6, Styk1, Styx, Styxl1, Sub1,
Sucla2, Suclg1, Suco, Suds3, Sufu, Sugct, Sugp1, Sugp2, Sugt1, Sulf1, Sulf2, Sult1d1, Sult2b1, Sult5a1, Sult6b1, Sumf1, Sumf2, Sumo1, Sumo2, Sumo3, Sun1, Sun2, Suox, Supt16, Supt20,
Supt3, Supt4a, Supt5, Supt6, Supt7l, Supv3l1, Surf1, Surf2, Surf4, Surf6, Susd1, Susd3, Susd4, Susd6, Suv39h1, Suv39h2, Suz12, Sv2a, Svbp, Svil, Svip, Svop, Swap70, Swi5, Swsap1,
Swt1, Syap1, Syce1, Syce2, Sycp1, Sycp2, Sycp2l, Sycp3, Syde1, Syde2, Syf2, Syk, Sympk, Syn1, Syn2, Syn3, Syna, Sync, Syncrip, Syndig1l, Syne1, Syne2, Syne3, Syne4, Syngap1,
Syngr1, Syngr2, Syngr4, Synj1, Synj2, Synj2bp, Synm, Synpo, Synpo2, Synrg, Syp, Sypl1, Sys1, Syt11, Syt12, Syt14, Syt15, Syt2, Syt3, Syt5, Syt7, Syt9, Sytl1, Syvn1, Szrd1,
Szt2, T, Tab1, Tab2, Tab3, Tacc1, Tacc2, Tacc3, Taco1, Tacr2, Tada1, Tada2a, Tada2b, Tada3, Taf1, Taf10, Taf11, Taf12, Taf13, Taf15, Taf1a, Taf1b, Taf1c, Taf3, Taf4,
Taf4b, Taf5, Taf5l, Taf6, Taf6l, Taf7, Taf8, Taf9, Tafa2, Tafa3, Tafa4, Tafa5, Tagap1, Tagln2, Tal1, Tal2, Taldo1, Tamalin, Tamm41, Tanc1, Tanc2, Tango2, Tango6, Tank, Taok1,
Taok2, Taok3, Tap1, Tap2, Tapbp, Tapt1, Tarbp1, Tarbp2, Tardbp, Tars1, Tars2, Tars3, Tas1r1, Tasor, Tasor2, Tasp1, Tat, Tatdn1, Tatdn2, Tatdn3, Tax1bp1, Tax1bp3, Taz, Tbata, Tbc1d1,
Tbc1d10a, Tbc1d10b, Tbc1d10c, Tbc1d12, Tbc1d13, Tbc1d14, Tbc1d15, Tbc1d16, Tbc1d17, Tbc1d19, Tbc1d2, Tbc1d20, Tbc1d22a, Tbc1d22b, Tbc1d23, Tbc1d24, Tbc1d25, Tbc1d2b, Tbc1d31, Tbc1d32, Tbc1d4, Tbc1d5, Tbc1d7, Tbc1d8, Tbc1d9,
Tbc1d9b, Tbca, Tbcb, Tbcc, Tbccd1, Tbce, Tbcel, Tbck, Tbk1, Tbkbp1, Tbl1x, Tbl1xr1, Tbl2, Tbl3, Tbp, Tbpl1, Tbrg1, Tbrg4, Tbx15, Tbx18, Tbx2, Tbx20, Tbx3, Tbx4, Tbx6,
Tc2n, Tcaf2, Tcaim, Tcam1, Tcea1, Tcea2, Tcea3, Tceal8, Tceal9, Tceanc, Tceanc2, Tcerg1, Tcerg1l, Tcf12, Tcf19, Tcf20, Tcf24, Tcf25, Tcf3, Tcf4, Tcf7, Tcf7l2, Tcfl5, Tchp, Tcim,
Tcirg1, Tcl1, Tcn2, Tcof1, Tcp1, Tcp11, Tcp11l1, Tcp11l2, Tcstv6a, Tcta, Tcte2, Tctn1, Tctn3, Tdg, Tdh, Tdp1, Tdp2, Tdrd1, Tdrd12, Tdrd3, Tdrd5, Tdrd7, Tdrkh, Tdrp, Tead2,
Tead3, Tec, Tecpr1, Tecpr2, Tecr, Tedc1, Tedc2, Tef, Tefm, Tekt1, Tekt5, Telo2, Ten1, Tenm3, Tenm4, Tent2, Tent4a, Tent4b, Tent5b, Tent5c, Tent5d, Tep1, Tepsin, Terb1, Terb2,
Terf1, Terf2, Terf2ip, Tert, Tes, Tesc, Tesk1, Tesk2, Tesmin, Tet1, Tet2, Tet3, Tex10, Tex12, Tex14, Tex15, Tex19.1, Tex2, Tex22, Tex261, Tex264, Tex30, Tex48, Tex9, Tfam,
Tfap2c, Tfap2e, Tfap4, Tfb1m, Tfb2m, Tfcp2, Tfcp2l1, Tfdp1, Tfdp2, Tfe3, Tfeb, Tff2, Tfg, Tfip11, Tfpi, Tfpt, Tfr2, Tfrc, Tgds, Tgfa, Tgfb1, Tgfb1i1, Tgfb2, Tgfb3, Tgfbr1,
Tgfbr3, Tgfbr3l, Tgfbrap1, Tgif1, Tgif2, Tgm1, Tgm2, Tgoln1, Tgs1, Tha1, Thada, Thap1, Thap11, Thap12, Thap2, Thap3, Thap4, Thap7, Thbs1, Thbs3, Thbs4, Them4, Them6, Them7, Themis2,
Thg1l, Thoc1, Thoc2, Thoc3, Thoc6, Thoc7, Thop1, Thpo, Thra, Thrap3, Thrb, Thsd1, Thsd4, Thsd7a, Thtpa, Thumpd1, Thumpd2, Thumpd3, Thyn1, Tia1, Tial1, Tiam1, Ticam1, Ticrr, Tifa,
Tigar, Tigd2, Tigd3, Tigd5, Timcc, Timeless, Timm10, Timm10b, Timm13, Timm17a, Timm17b, Timm21, Timm22, Timm23, Timm44, Timm50, Timm8a1, Timm8a2, Timm8b, Timm9, Timmdc1, Timp1, Timp3, Timp4, Tinagl1,
Tinf2, Tiparp, Tipin, Tiprl, Tirap, Tjp1, Tjp2, Tjp3, Tk1, Tk2, Tkt, Tlcd1, Tlcd2, Tlcd3a, Tlcd5, Tle1, Tle2, Tle3, Tle4, Tle5, Tle6, Tlk1, Tlk2, Tll1, Tln1,
Tlnrd1, Tlr1, Tlr6, Tlx2, Tm2d1, Tm2d2, Tm2d3, Tm4sf5, Tm6sf1, Tm6sf2, Tm7sf2, Tm7sf3, Tm9sf1, Tm9sf2, Tm9sf3, Tm9sf4, Tma16, Tma7, Tmbim1, Tmbim4, Tmbim6, Tmc4, Tmc6, Tmc7, Tmc8,
Tmcc1, Tmcc2, Tmco1, Tmco4, Tmed1, Tmed10, Tmed2, Tmed3, Tmed4, Tmed5, Tmed6, Tmed7, Tmed8, Tmed9, Tmeff1, Tmeff2, Tmem101, Tmem102, Tmem106a, Tmem106b, Tmem106c, Tmem107, Tmem108, Tmem109, Tmem11,
Tmem115, Tmem116, Tmem117, Tmem119, Tmem120a, Tmem120b, Tmem121, Tmem121b, Tmem123, Tmem126a, Tmem126b, Tmem127, Tmem128, Tmem129, Tmem130, Tmem131, Tmem131l, Tmem132a, Tmem132b, Tmem132c, Tmem135, Tmem138, Tmem141, Tmem143, Tmem144,
Tmem145, Tmem147, Tmem14a, Tmem150a, Tmem151a, Tmem151b, Tmem158, Tmem161a, Tmem161b, Tmem163, Tmem165, Tmem167, Tmem167b, Tmem168, Tmem169, Tmem170, Tmem170b, Tmem175, Tmem177, Tmem178, Tmem178b, Tmem179, Tmem179b, Tmem18, Tmem181a,
Tmem183a, Tmem184b, Tmem184c, Tmem185a, Tmem185b, Tmem186, Tmem19, Tmem191, Tmem192, Tmem198, Tmem198b, Tmem200a, Tmem200b, Tmem201, Tmem203, Tmem205, Tmem208, Tmem209, Tmem214, Tmem216, Tmem217, Tmem217b, Tmem218, Tmem219, Tmem220,
Tmem221, Tmem222, Tmem223, Tmem229b, Tmem230, Tmem231, Tmem234, Tmem235, Tmem237, Tmem238, Tmem240, Tmem242, Tmem243, Tmem248, Tmem25, Tmem256, Tmem258, Tmem259, Tmem260, Tmem263, Tmem266, Tmem267, Tmem268, Tmem269, Tmem270,
Tmem271rt, Tmem33, Tmem35b, Tmem38a, Tmem38b, Tmem39a, Tmem39b, Tmem40, Tmem41a, Tmem41b, Tmem42, Tmem43, Tmem44, Tmem45a, Tmem47, Tmem50b, Tmem53, Tmem59, Tmem60, Tmem62, Tmem63a, Tmem63b, Tmem63c, Tmem64, Tmem65,
Tmem67, Tmem68, Tmem69, Tmem70, Tmem74b, Tmem79, Tmem80, Tmem82, Tmem86a, Tmem87a, Tmem87b, Tmem88, Tmem8b, Tmem9, Tmem91, Tmem94, Tmem97, Tmem98, Tmem9b, Tmf1, Tmie, Tmod2, Tmod3, Tmpo, Tmppe,
Tmprss12, Tmsb10, Tmsb15b1, Tmsb15b2, Tmsb15l, Tmtc1, Tmtc2, Tmtc3, Tmtc4, Tmub1, Tmub2, Tmx1, Tmx2, Tmx3, Tnfaip1, Tnfaip2, Tnfaip3, Tnfaip8, Tnfaip8l1, Tnfaip8l2, Tnfaip8l3, Tnfrsf11a, Tnfrsf12a, Tnfrsf19, Tnfrsf1a,
Tnfrsf1b, Tnfrsf21, Tnfrsf22, Tnfrsf9, Tnfsf11, Tnfsf12, Tnfsf13, Tnfsfm13, Tnik, Tnip1, Tnip2, Tnk1, Tnk2, Tnks, Tnks2, Tnni1, Tnni3, Tnnt1, Tnpo1, Tnpo2, Tnpo3, Tnrc18, Tnrc6b, Tnrc6c, Tns1,
Tns3, Tns4, Tob1, Tob2, Toe1, Togaram1, Tollip, Tom1, Tom1l2, Tomm20, Tomm20l, Tomm22, Tomm34, Tomm40, Tomm40l, Tomm5, Tomm6, Tomm7, Tomm70a, Top1, Top1mt, Top2a, Top2b, Top3a, Top3b,
Top6bl, Topbp1, Tor1a, Tor1aip1, Tor1aip2, Tor1b, Tor2a, Tor3a, Tor4a, Tox, Tox2, Tox3, Tox4, Tpbg, Tpbgl, Tpcn1, Tpcn2, Tpd52, Tpd52l1, Tpd52l2, Tpgs1, Tpgs2, Tph1, Tph2, Tpi1,
Tpk1, Tpm1, Tpm2, Tpm3, Tpm4, Tpmt, Tpp1, Tpp2, Tppp, Tppp3, Tpr, Tpra1, Tprg1l, Tprkb, Tprn, Tpst1, Tpst2, Tpt1, Tpx2, Tra2a, Tra2b, Trabd, Tradd, Traf2, Traf3,
Traf3ip2, Traf3ip3, Traf4, Traf5, Traf6, Traf7, Trafd1, Traip, Trak2, Tram1, Tram2, Trank1, Trap1, Trap1a, Trappc1, Trappc10, Trappc11, Trappc12, Trappc13, Trappc14, Trappc2, Trappc2b, Trappc2l, Trappc3, Trappc3l,
Trappc4, Trappc6a, Trappc6b, Trappc8, Trappc9, Trav3-4, Trbv12-2, Trdmt1, Trdv1, Trex1, Trh, Triap1, Trib1, Trib2, Trib3, Trim11, Trim13, Trim14, Trim2, Trim21, Trim23, Trim24, Trim25, Trim26, Trim27,
Trim28, Trim3, Trim32, Trim34a, Trim34b, Trim35, Trim37, Trim39, Trim41, Trim44, Trim45, Trim46, Trim47, Trim50, Trim56, Trim59, Trim6, Trim62, Trim66, Trim68, Trim69, Trim7, Trim71, Trim72, Trim8,
Trim80, Trim9, Trio, Triobp, Trip10, Trip11, Trip12, Trip13, Trip4, Trip6, Trit1, Trmo, Trmt1, Trmt10a, Trmt10b, Trmt10c, Trmt11, Trmt112, Trmt13, Trmt1l, Trmt2a, Trmt2b, Trmt44, Trmt5, Trmt6,
Trmt61a, Trmt9b, Trmu, Trnau1ap, Trnp1, Trnt1, Troap, Trp53, Trp53bp1, Trp53bp2, Trp53i11, Trp53i13, Trp53inp1, Trp53inp2, Trp53rka, Trp53rkb, Trp73, Trpc1, Trpc3, Trpc4ap, Trpm1, Trpm3, Trpm5, Trpm7, Trpm8,
Trps1, Trpt1, Trpv2, Trpv4, Trrap, Trub2, Tsacc, Tsc1, Tsc2, Tsc22d1, Tsc22d2, Tsc22d4, Tsen15, Tsen2, Tsen34, Tsen54, Tsfm, Tsg101, Tsga10, Tshr, Tsks, Tsku, Tsn, Tsnax, Tsnaxip1,
Tspan1, Tspan12, Tspan13, Tspan14, Tspan15, Tspan17, Tspan18, Tspan2, Tspan31, Tspan33, Tspan4, Tspan5, Tspan6, Tspan9, Tspo, Tspoap1, Tspyl1, Tspyl2, Tspyl3, Tspyl4, Tspyl5, Tsr1, Tsr2, Tsr3, Tssc4,
Tssk3, Tssk6, Tst, Tstd2, Tstd3, Ttbk2, Ttc1, Ttc12, Ttc13, Ttc14, Ttc16, Ttc17, Ttc19, Ttc21a, Ttc21b, Ttc23, Ttc24, Ttc27, Ttc28, Ttc29, Ttc3, Ttc32, Ttc33, Ttc34, Ttc38,
Ttc39a, Ttc39b, Ttc39d, Ttc4, Ttc41, Ttc5, Ttc7, Ttc7b, Ttc8, Ttc9, Ttc9b, Ttc9c, Ttf1, Ttf2, Tti1, Tti2, Ttk, Ttl, Ttll1, Ttll10, Ttll11, Ttll12, Ttll13, Ttll3, Ttll4,
Ttll5, Ttll6, Ttll7, Ttll8, Ttn, Ttpa, Ttpal, Ttyh1, Ttyh2, Ttyh3, Tub, Tuba1b, Tuba1c, Tuba3a, Tuba4a, Tuba8, Tubb2a, Tubb2b, Tubb3, Tubb4b, Tubb5, Tubb6, Tubd1, Tube1, Tubg1,
Tubg2, Tubgcp2, Tubgcp3, Tubgcp4, Tubgcp5, Tubgcp6, Tufm, Tuft1, Tulp1, Tulp2, Tulp3, Tulp4, Tunar, Tusc1, Tusc2, Tut1, Tut4, Tut7, Tvp23a, Tvp23b, Twf1, Twf2, Twnk, Twsg1, Txlna,
Txlng, Txn1, Txn2, Txndc11, Txndc12, Txndc15, Txndc16, Txndc17, Txndc5, Txndc9, Txnip, Txnl1, Txnl4a, Txnl4b, Txnrd1, Txnrd2, Txnrd3, Tyms, Tyro3, Tysnd1, Tyw1, Tyw2, Tyw3, Tyw5, Tzmp1,
U2af1, U2af1l4, U2af2, U2surp, Uaca, Uap1, Uap1l1, Uba1, Uba2, Uba3, Uba5, Uba52, Uba6, Ubac1, Ubac2, Ubald1, Ubald2, Ubap1, Ubap2, Ubap2l, Ubash3a, Ubash3b, Ubb, Ubc, Ube2a,
Ube2b, Ube2c, Ube2d1, Ube2d2a, Ube2d3, Ube2e1, Ube2e2, Ube2e3, Ube2f, Ube2g1, Ube2g2, Ube2h, Ube2i, Ube2j1, Ube2j2, Ube2k, Ube2l3, Ube2l6, Ube2m, Ube2n, Ube2o, Ube2q1, Ube2q2, Ube2ql1, Ube2r2,
Ube2s, Ube2t, Ube2v1, Ube2v2, Ube2w, Ube3a, Ube3b, Ube3c, Ube3d, Ube4a, Ube4b, Ubfd1, Ubiad1, Ubl3, Ubl4a, Ubl5, Ubl7, Ublcp1, Ubn1, Ubn2, Ubox5, Ubp1, Ubqln1, Ubqln2, Ubqln4,
Ubr1, Ubr2, Ubr3, Ubr4, Ubr5, Ubr7, Ubtd1, Ubtd2, Ubxn1, Ubxn10, Ubxn11, Ubxn2a, Ubxn2b, Ubxn4, Ubxn6, Ubxn7, Ubxn8, Uchl1, Uchl3, Uchl5, Uck1, Uck2, Uckl1, Ucp1, Ucp2,
Uevld, Ufd1, Ufl1, Ufm1, Ufsp1, Ufsp2, Ugcg, Ugdh, Uggt1, Uggt2, Ugp2, Ugt8a, Uhmk1, Uhrf1, Uhrf2, Uimc1, Ulbp1, Ulk1, Ulk2, Ulk3, Ulk4, Umad1, Umps, Unc119, Unc119b,
Unc13a, Unc13b, Unc13d, Unc45a, Unc50, Unc5a, Unc5b, Unc5cl, Unc5d, Unc93b1, Ung, Unk, Unkl, Upf1, Upf2, Upf3a, Upf3b, Upk1a, Upk2, Upp1, Upp2, Uqcc1, Uqcc2, Uqcc3, Uqcc4,
Uqcc5, Uqcc6, Uqcr10, Uqcr11, Uqcrb, Uqcrc1, Uqcrc2, Uqcrh, Uqcrq, Urah, Urb1, Urb2, Urgcp, Uri1, Urm1, Urod, Uros, Usb1, Use1, Usf1, Usf2, Usf3, Ush1c, Ush1g, Uso1,
Usp1, Usp10, Usp11, Usp12, Usp13, Usp14, Usp15, Usp16, Usp18, Usp19, Usp2, Usp20, Usp21, Usp22, Usp24, Usp25, Usp27x, Usp28, Usp29, Usp3, Usp30, Usp31, Usp32, Usp33, Usp34,
Usp35, Usp36, Usp37, Usp38, Usp39, Usp4, Usp40, Usp42, Usp43, Usp45, Usp46, Usp47, Usp48, Usp49, Usp5, Usp53, Usp6nl, Usp8, Usp9x, Uspl1, Ust, Utf1, Utp11, Utp14a, Utp14b,
Utp15, Utp18, Utp20, Utp23, Utp25, Utp3, Utp4, Utp6, Uvrag, Uvssa, Uxs1, Uxt, Vac14, Vamp1, Vamp2, Vamp3, Vamp4, Vamp5, Vamp8, Vangl1, Vangl2, Vapa, Vapb, Vars1, Vars2,
Vash1, Vash2, Vasn, Vasp, Vat1, Vat1l, Vav1, Vav2, Vav3, Vax2, Vbp1, Vcan, Vcf1, Vcl, Vcp, Vcpip1, Vcpkmt, Vdac1, Vdac2, Vdac3, Vdr, Vegfa, Vegfb, Vegfc, Vezf1,
Vezt, Vgf, Vgll3, Vgll4, Vhl, Vill, Vim, Vipas39, Vipr1, Virma, Vkorc1, Vkorc1l1, Vldlr, Vma12, Vma21, Vma22, Vmac, Vmn1r4, Vmp1, Vpreb1a, Vps11, Vps13a, Vps13b, Vps13c, Vps13d,
Vps16, Vps18, Vps25, Vps26a, Vps26b, Vps26c, Vps28, Vps29, Vps33a, Vps33b, Vps35, Vps35l, Vps36, Vps37a, Vps37b, Vps37c, Vps37d, Vps39, Vps41, Vps45, Vps4a, Vps4b, Vps50, Vps51, Vps52,
Vps53, Vps54, Vps72, Vps8, Vps9d1, Vrk1, Vrk2, Vrk3, Vsig10, Vsir, Vsnl1, Vstm2a, Vta1, Vti1a, Vti1b, Vwa3a, Vwa3b, Vwa5b2, Vwa8, Vwc2l, Vwf, Wac, Wapl, Wars1, Wars2,
Wasf1, Wasf2, Washc1, Washc2, Washc3, Washc4, Washc5, Wasl, Wbp1, Wbp11, Wbp1l, Wbp2, Wbp2nl, Wbp4, Wdcp, Wdfy1, Wdfy2, Wdfy3, Wdhd1, Wdpcp, Wdr1, Wdr11, Wdr12, Wdr13, Wdr17,
Wdr18, Wdr19, Wdr24, Wdr25, Wdr26, Wdr27, Wdr3, Wdr31, Wdr33, Wdr35, Wdr36, Wdr37, Wdr38, Wdr4, Wdr41, Wdr43, Wdr44, Wdr45, Wdr45b, Wdr46, Wdr47, Wdr48, Wdr5, Wdr53, Wdr54,
Wdr55, Wdr59, Wdr5b, Wdr6, Wdr62, Wdr7, Wdr70, Wdr73, Wdr74, Wdr75, Wdr76, Wdr77, Wdr81, Wdr82, Wdr83, Wdr83os, Wdr86, Wdr89, Wdr90, Wdr91, Wdr93, Wdsub1, Wdtc1, Wee1, Wfdc10,
Wfdc2, Wfdc3, Wfikkn2, Wfs1, Whamm, Whr1, Whrn, Wif1, Wipf1, Wipf2, Wipf3, Wipi1, Wipi2, Wiz, Wls, Wnk1, Wnk2, Wnk4, Wnt1, Wnt11, Wnt3, Wnt3a, Wnt4, Wnt5b, Wnt6,
Wnt7a, Wnt7b, Wnt8a, Wnt9a, Wnt9b, Wrap53, Wrap73, Wrn, Wrnip1, Wsb1, Wsb2, Wscd1, Wtap, Wtip, Wwc1, Wwc2, Wwox, Wwp1, Wwp2, Wwtr1, Xab2, Xbp1, Xiap, Xk, Xkr4,
Xkr5, Xkr6, Xkr8, Xndc1, Xntrpc, Xpa, Xpc, Xpnpep1, Xpnpep3, Xpo1, Xpo4, Xpo5, Xpo6, Xpo7, Xpot, Xpr1, Xrcc1, Xrcc2, Xrcc3, Xrcc4, Xrcc5, Xrcc6, Xrn1, Xrn2, Xrra1,
Xtbd1, Xxylt1, Xylt2, Yae1d1, Yaf2, Yap1, Yars1, Yars2, Ybx1, Ybx2, Ybx3, Ydjc, Yeats4, Yes1, Yif1a, Yif1b, Yipf1, Yipf2, Yipf3, Yipf4, Yipf5, Yipf6, Yjefn3, Yju2, Yju2b,
Ykt6, Ylpm1, Yme1l1, Ypel1, Ypel2, Ypel3, Ypel5, Yrdc, Ythdc1, Ythdf1, Ythdf2, Ythdf3, Ywhab, Ywhae, Ywhag, Ywhah, Ywhaq, Ywhaz, Yy1, Yy2, Zap70, Zbed3, Zbed4, Zbed6, Zbp1,
Zbtb1, Zbtb11, Zbtb12, Zbtb14, Zbtb16, Zbtb17, Zbtb18, Zbtb2, Zbtb21, Zbtb22, Zbtb24, Zbtb25, Zbtb26, Zbtb3, Zbtb32, Zbtb33, Zbtb34, Zbtb35, Zbtb37, Zbtb38, Zbtb39, Zbtb4, Zbtb40, Zbtb41, Zbtb42,
Zbtb43, Zbtb44, Zbtb45, Zbtb46, Zbtb47, Zbtb48, Zbtb49, Zbtb5, Zbtb6, Zbtb7a, Zbtb7b, Zbtb7c, Zbtb8b, Zbtb8os, Zbtb9, Zc2hc1a, Zc3h10, Zc3h11a, Zc3h12a, Zc3h12b, Zc3h12c, Zc3h13, Zc3h14, Zc3h15, Zc3h18,
Zc3h3, Zc3h4, Zc3h6, Zc3h7a, Zc3h8, Zc3hav1, Zc3hav1l, Zc3hc1, Zcchc10, Zcchc12, Zcchc14, Zcchc17, Zcchc18, Zcchc2, Zcchc24, Zcchc4, Zcchc7, Zcchc8, Zcchc9, Zcrb1, Zcwpw1, Zdbf2, Zdhhc1, Zdhhc12, Zdhhc14,
Zdhhc16, Zdhhc17, Zdhhc18, Zdhhc2, Zdhhc20, Zdhhc21, Zdhhc23, Zdhhc24, Zdhhc3, Zdhhc4, Zdhhc5, Zdhhc6, Zdhhc7, Zdhhc8, Zdhhc9, Zeb1, Zer1, Zfand1, Zfand2a, Zfand2b, Zfand3, Zfand4, Zfand5, Zfand6, Zfas1,
Zfat, Zfc3h1, Zfhx2, Zfp1, Zfp1003, Zfp1004, Zfp1006, Zfp101, Zfp105, Zfp106, Zfp109, Zfp11, Zfp110, Zfp111, Zfp112, Zfp113, Zfp114, Zfp119a, Zfp119b, Zfp12, Zfp120, Zfp128, Zfp13, Zfp141, Zfp142,
Zfp143, Zfp146, Zfp148, Zfp157, Zfp160, Zfp169, Zfp174, Zfp180, Zfp182, Zfp184, Zfp185, Zfp189, Zfp2, Zfp202, Zfp207, Zfp213, Zfp217, Zfp219, Zfp229, Zfp235, Zfp236, Zfp239, Zfp24, Zfp248, Zfp251,
Zfp26, Zfp260, Zfp263, Zfp266, Zfp267, Zfp27, Zfp275, Zfp276, Zfp277, Zfp28, Zfp280b, Zfp280d, Zfp281, Zfp282, Zfp286, Zfp287, Zfp292, Zfp296, Zfp3, Zfp30, Zfp316, Zfp318, Zfp319, Zfp322a, Zfp324,
Zfp326, Zfp329, Zfp334, Zfp335, Zfp341, Zfp345, Zfp346, Zfp35, Zfp354a, Zfp354b, Zfp354c, Zfp358, Zfp36, Zfp362, Zfp365, Zfp367, Zfp369, Zfp36l1, Zfp36l2, Zfp37, Zfp382, Zfp383, Zfp384, Zfp385a, Zfp385b,
Zfp385c, Zfp386, Zfp39, Zfp395, Zfp397, Zfp398, Zfp40, Zfp407, Zfp408, Zfp41, Zfp414, Zfp420, Zfp422, Zfp426, Zfp428, Zfp429, Zfp438, Zfp444, Zfp446, Zfp449, Zfp451, Zfp454, Zfp456, Zfp457, Zfp459,
Zfp46, Zfp467, Zfp472, Zfp473, Zfp493, Zfp507, Zfp51, Zfp511, Zfp512, Zfp513, Zfp518a, Zfp518b, Zfp521, Zfp523, Zfp524, Zfp526, Zfp532, Zfp536, Zfp54, Zfp553, Zfp558, Zfp560, Zfp563, Zfp566, Zfp568,
Zfp57, Zfp574, Zfp575, Zfp579, Zfp58, Zfp580, Zfp583, Zfp592, Zfp593, Zfp595, Zfp597, Zfp598, Zfp599, Zfp60, Zfp605, Zfp606, Zfp607b, Zfp609, Zfp61, Zfp612, Zfp617, Zfp62, Zfp622, Zfp623, Zfp628,
Zfp629, Zfp637, Zfp638, Zfp639, Zfp64, Zfp644, Zfp646, Zfp65, Zfp652, Zfp653, Zfp655, Zfp658, Zfp661, Zfp663, Zfp664, Zfp667, Zfp668, Zfp672, Zfp68, Zfp687, Zfp688, Zfp689, Zfp69, Zfp691, Zfp692,
Zfp696, Zfp697, Zfp7, Zfp703, Zfp704, Zfp706, Zfp707, Zfp708, Zfp709, Zfp710, Zfp711, Zfp712, Zfp715, Zfp719, Zfp729a, Zfp738, Zfp74, Zfp740, Zfp746, Zfp747, Zfp747l1, Zfp748, Zfp758, Zfp759, Zfp760,
Zfp763, Zfp764, Zfp764l1, Zfp768, Zfp770, Zfp771, Zfp773, Zfp777, Zfp784, Zfp786, Zfp787, Zfp788, Zfp790, Zfp791, Zfp799, Zfp800, Zfp808, Zfp809, Zfp81, Zfp810, Zfp811, Zfp82, Zfp820, Zfp821, Zfp825,
Zfp827, Zfp830, Zfp839, Zfp84, Zfp846, Zfp85, Zfp850, Zfp853, Zfp865, Zfp866, Zfp868, Zfp87, Zfp871, Zfp874a, Zfp874b, Zfp879, Zfp882, Zfp9, Zfp90, Zfp91, Zfp93, Zfp932, Zfp933, Zfp935, Zfp936,
Zfp937, Zfp938, Zfp94, Zfp940, Zfp941, Zfp942, Zfp943, Zfp944, Zfp945, Zfp946, Zfp947, Zfp948, Zfp949, Zfp950, Zfp951, Zfp952, Zfp954, Zfp956, Zfp958, Zfp959, Zfp960, Zfp961, Zfp963, Zfp970, Zfp971,
Zfp972, Zfp974, Zfp975, Zfp976, Zfp977, Zfp981, Zfp984, Zfp985, Zfp988, Zfp990, Zfp994, Zfp995, Zfp998, Zfpl1, Zfpm1, Zfpm2, Zfr, Zfr2, Zfx, Zfyve1, Zfyve16, Zfyve19, Zfyve21, Zfyve26, Zfyve27,
Zfyve28, Zfyve9, Zglp1, Zgpat, Zgrf1, Zhx1, Zhx3, Zic1, Zic3, Zic4, Zic5, Zik1, Zim1, Zkscan1, Zkscan14, Zkscan16, Zkscan17, Zkscan2, Zkscan3, Zkscan4, Zkscan5, Zkscan8, Zmat1, Zmat2, Zmat3,
Zmat4, Zmat5, Zmiz1, Zmiz2, Zmpste24, Zmym1, Zmym2, Zmym3, Zmym4, Zmym5, Zmym6, Zmynd10, Zmynd11, Zmynd12, Zmynd15, Zmynd19, Zmynd8, Znfx1, Zng1, Znhit1, Znhit3, Znhit6, Znrd2, Znrf1, Znrf2,
Znrf3, Zpbp2, Zpr1, Zranb2, Zranb3, Zrsr2, Zrsr2-ps1, Zscan10, Zscan12, Zscan2, Zscan20, Zscan21, Zscan22, Zscan25, Zscan26, Zscan29, Zswim1, Zswim3, Zswim4, Zswim5, Zswim6, Zswim7, Zswim8, Zswim9, Zup1,
Zw10, Zwilch, Zwint, Zxdc, Zyg11a, Zyg11b, Zyx, Zzef1, Zzz3
